Organism: Mus musculus
Source: Alliance of Genome Resources curated wild-type expression (part 1 of 2)
Aspect: anatomical structure

Genes expressed here (1164):
- Ackr5: (TS28, knock-in reporter) PMID:24194600
- Vegfa: (TS28, RT-PCR)
- Abcb1a: (TS28, RT-PCR); (TS28, western) PMID:8547326; 1 more
- Mcl1: (TS28, RT-PCR)
- Rhpn1: (TS28, knock-in reporter) PMID:24194600
- Rnase1 (ribonuclease, RNase A family, 1 (pancreatic)): (TS28, RT-PCR)
- Aurkb: (TS28, RT-PCR)
- Jak3: (TS28, RT-PCR)
- Apbb2: (TS28, knock-in reporter) PMID:24194600
- Calcb (calcitonin-related polypeptide, beta): (TS28, knock-in reporter) PMID:24194600
- Bid: (TS28, RT-PCR)
- Nin: (TS28, knock-in reporter) PMID:24194600
- Slc11a1: (TS28, RT-PCR)
- Sstr2: (TS28, RT-PCR)
- Slc1a1: (TS28, RT-PCR)
- Lgr4: (TS28, RT-PCR) PMID:21508962; (TS23, knock-in reporter) PMID:21508962; 2 more
- Heyl: (TS26, RT-PCR) PMID:19394326
- Cdh26: (TS28, knock-in reporter) PMID:24194600
- Kcnma1: (TS28, RT-PCR)
- Cox4i1: (TS28, RT-PCR)
- Tdo2: (TS28, knock-in reporter) PMID:24194600
- Elfn1: (TS28, knock-in reporter) PMID:24194600
- Gdf10: (TS28, knock-in reporter) PMID:24194600
- Foxj1: (TS28, RT-PCR) PMID:28666954
- Pms1: (TS28, knock-in reporter) PMID:24194600
- Crip1: (TS28, RT-PCR)
- Rtkn: (TS28, RT-PCR)
- Reg3g: (TS28, RT-PCR) PMID:34195684
- Ddt: (TS28, knock-in reporter) PMID:24194600
- Cdx2 (caudal type homeobox 2): (TS28, northern) PMID:16971476; (TS26, immunohistochemistry) PMID:11040183; 2 more
- Ppp4r2: (TS28, knock-in reporter) PMID:24194600
- Ccr4: (TS28, RT-PCR)
- Mid1ip1: (TS28, knock-in reporter) PMID:24194600
- Oprd1: (TS28, RT-PCR)
- Mir30a: (TS26, RT-PCR) PMID:39911307; (TS27, RT-PCR) PMID:39911307; 1 more
- Adora2a: (TS28, RT-PCR)
- Sstr3: (TS28, RT-PCR)
- Rfx6: (TS28, knock-in reporter) PMID:24194600
- Ccnd1: (TS28, RT-PCR)
- Lancl2: (TS28, knock-in reporter) PMID:24194600
- Gata4: (TS28, RT-PCR) PMID:20041118
- Xk (X-linked Kx blood group antigen, Kell and VPS13A binding protein): (TS28, knock-in reporter) PMID:24194600
- Ube2e2: (TS28, knock-in reporter) PMID:24194600
- Myl6: (TS28, RT-PCR)
- Elavl3 (ELAV like RNA binding protein 3): (TS23, immunohistochemistry) PMID:40701368
- Fabp7: (TS26, immunohistochemistry) PMID:19235728
- Xiap: (TS28, RT-PCR)
- Podxl2: (TS28, knock-in reporter) PMID:24194600
- Bco1: (TS28, RT-PCR) PMID:18093975
- Lypd6: (TS28, knock-in reporter) PMID:24194600
- Azgp1: (TS28, RT-PCR)
- Sh2d7: (TS28, knock-in reporter) PMID:24194600
- Nxn: (TS28, knock-in reporter) PMID:24194600
- Nos3: (TS28, RT-PCR)
- Kras: (TS28, RT-PCR)
- Vcl: (TS28, RT-PCR)
- Hoxa3: (TS28, RT-PCR)
- Tst: (TS28, knock-in reporter) PMID:24194600
- Cul5: (TS28, knock-in reporter) PMID:24194600
- Aqp4 (aquaporin 4): (TS28, RT-PCR)
- Ddrgk1: (TS28, knock-in reporter) PMID:24194600
- Il1b: (TS28, RT-PCR) PMID:34195684
- Prdx2: (TS28, RT-PCR)
- Mir493: (TS27, RT-PCR) PMID:39911307; (TS28, RT-PCR) PMID:39911307; 1 more
- Fgf9: (TS28, RT-PCR)
- Csnk2a1: (TS28, RT-PCR)
- Poc1b: (TS28, knock-in reporter) PMID:24194600
- Mpv17l2: (TS28, knock-in reporter) PMID:24194600
- Tkt (transketolase): (TS28, RT-PCR)
- Hspb1: (TS28, RT-PCR)
- Prdx3: (TS28, RT-PCR)
- Faf1 (Fas-associated factor 1): (TS28, RT-PCR)
- Ihh: (TS28, RT-PCR)
- Pcp4l1: (TS28, knock-in reporter) PMID:24194600
- Ddit3: (TS28, knock-in reporter) PMID:24194600
- Zfp36: (TS28, RT-PCR)
- Igkc: (TS28, RT-PCR)
- Lamb3 (laminin, beta 3): (TS28, RT-PCR)
- Chgb: (TS28, RT-PCR)
- Retreg2: (TS28, northern) PMID:19838196
- Fbp2: (TS28, RT-PCR)
- Ocln: (TS28, RT-PCR)
- Cacnb2: (TS28, knock-in reporter) PMID:24194600
- Mir434: (TS26, RT-PCR) PMID:39911307; (TS27, RT-PCR) PMID:39911307; 1 more
- Dram1: (TS28, knock-in reporter) PMID:24194600
- Klf3: (TS28, RT-PCR)
- Inpp5e: (TS28, knock-in reporter) PMID:24194600
- Ift70a2: (TS28, knock-in reporter) PMID:24194600
- Cdkn1a: (TS28, knock-in reporter) PMID:24194600
- Igf2r: (TS28, RT-PCR)
- Igh-8: (TS28, RT-PCR)
- Ezr: (TS28, RT-PCR)
- Rad21: (TS28, RT-PCR)
- Cd38: (TS28, RT-PCR)
- Htr3a: (TS28, RT-PCR)
- Oprk1 (opioid receptor, kappa 1): (TS28, RT-PCR)
- Bcl2l1: (TS28, RT-PCR)
- Grhl2: (TS25, RNA in situ) PMID:16831572
- R3hdm1: (TS28, knock-in reporter) PMID:24194600
- Bcl6: (TS28, RT-PCR)
- Hoxd3: (TS28, RT-PCR)
- Ube2h: (TS28, RT-PCR)
- Penk: (TS28, knock-in reporter) PMID:24194600; (TS28, RT-PCR)
- Bcl2: (TS28, RT-PCR)
- Snph: (TS28, knock-in reporter) PMID:24194600
- Fas (Fas cell surface death receptor): (TS28, RT-PCR)
- Adamts9 (ADAM metallopeptidase with thrombospondin type 1 motif 9): (TS28, knock-in reporter) PMID:24194600
- Tjp1: (TS28, RT-PCR)
- Bcl2l2 (BCL2-like 2): (TS28, RT-PCR)
- Prg3 (proteoglycan 3): (TS28, knock-in reporter) PMID:24194600
- En2: (TS28, RT-PCR)
- Psme1 (proteasome (prosome, macropain) activator subunit 1 (PA28 alpha)): (TS28, knock-in reporter) PMID:24194600
- Ccdc39: (TS28, knock-in reporter) PMID:24194600
- Ccdc116: (TS28, knock-in reporter) PMID:24194600
- Pkia: (TS28, RT-PCR)
- Cxcl3: (TS28, knock-in reporter) PMID:24194600
- Mir27a: (TS26, RT-PCR) PMID:39911307; (TS27, RT-PCR) PMID:39911307; 1 more
- Mplkip: (TS28, knock-in reporter) PMID:24194600
- Adora1: (TS28, RT-PCR)
- Ilk: (TS28, RT-PCR)
- Vil1: (TS26, immunohistochemistry) PMID:19394326; (TS28, immunohistochemistry) PMID:21508962; 1 more
- Col6a2: (TS28, knock-in reporter) PMID:24194600
- Tnfsf10: (TS28, knock-in reporter) PMID:24194600
- Pi4ka (phosphatidylinositol 4-kinase alpha): (TS28, knock-in reporter) PMID:24194600
- Lum: (TS28, knock-in reporter) PMID:24194600
- Chga: (TS28, RT-PCR); (TS28, immunohistochemistry) PMID:21508962
- Cxcl17: (TS28, knock-in reporter) PMID:24194600
- Fam20c (FAM20C, golgi associated secretory pathway kinase): (TS28, knock-in reporter) PMID:24194600
- Abo: (TS28, knock-in reporter) PMID:24194600
- Efs (embryonal Fyn-associated substrate): (TS28, RT-PCR)
- Ccr5: (TS28, RT-PCR)
- Parp9: (TS28, RNA in situ) PMID:18069692; (TS26, RNA in situ) PMID:18069692
- Zfp111 (zinc finger protein 111): (TS28, knock-in reporter) PMID:24194600
- Rilp: (TS28, knock-in reporter) PMID:24194600
- Taar6: (TS28, knock-in reporter) PMID:24194600
- Cilk1: (TS28, knock-in reporter) PMID:24194600
- Col4a1: (TS28, RT-PCR)
- Camk4: (TS28, RT-PCR)
- Fadd: (TS28, RT-PCR)
- Gas1: (TS28, RT-PCR)
- Tfb2m (transcription factor B2, mitochondrial): (TS28, RT-PCR)
- Slc35g1: (TS28, knock-in reporter) PMID:24194600
- Ngf: (TS28, RT-PCR)
- Slc38a11 (solute carrier family 38, member 11): (TS28, knock-in reporter) PMID:24194600
- Pou2af1: (TS28, RT-PCR)
- Slit3: (TS28, RT-PCR) PMID:23161783
- Atp6v0a4: (TS28, knock-in reporter) PMID:24194600
- Hbb-bh2: (TS28, knock-in reporter) PMID:24194600
- Notch3: (TS28, knock-in reporter) PMID:24194600; (TS28, RT-PCR)
- Ms4a1: (TS28, RT-PCR)
- Slfn1: (TS28, knock-in reporter) PMID:24194600
- Plat: (TS28, knock-in reporter) PMID:24194600
- Anxa8: (TS28, northern) PMID:17082908
- Plcb1: (TS28, RT-PCR)
- Gcsam: (TS28, RT-PCR)
- Cck: (TS28, knock-in reporter) PMID:24194600; (TS28, RT-PCR)
- Map3k8: (TS28, knock-in reporter) PMID:24194600
- Plekha8: (TS28, knock-in reporter) PMID:24194600
- Hoxa7: (TS28, RT-PCR)
- Itga5 (integrin alpha 5 (fibronectin receptor alpha)): (TS28, RT-PCR)
- Trim71: (TS28, knock-in reporter) PMID:24194600
- Gmppa: (TS28, northern) PMID:24035193
- Cd200r4 (CD200 receptor 4): (TS28, knock-in reporter) PMID:24194600
- Drd2: (TS28, RT-PCR)
- Cox15: (TS28, knock-in reporter) PMID:24194600
- Pml: (TS28, RT-PCR)
- Xrcc1: (TS28, RT-PCR)
- En1: (TS28, RT-PCR)
- Negr1: (TS28, knock-in reporter) PMID:24194600
- Unc13b: (TS28, knock-in reporter) PMID:24194600
- Cst6: (TS28, RT-PCR) PMID:12393798
- Slitrk1: (TS28, knock-in reporter) PMID:24194600
- Prkcq: (TS28, knock-in reporter) PMID:24194600; (TS28, RT-PCR)
- Baiap2: (TS28, knock-in reporter) PMID:24194600
- Capn8: (TS28, knock-in reporter) PMID:24194600
- Acta1: (TS28, RT-PCR)
- Adra2a: (TS28, knock-in reporter) PMID:24194600
- Slc41a1: (TS28, knock-in reporter) PMID:24194600
- Cd5: (TS28, knock-in reporter) PMID:24194600
- Spink2 (serine peptidase inhibitor, Kazal type 2): (TS28, knock-in reporter) PMID:24194600
- Cd40: (TS28, RT-PCR)
- Mtcp1: (TS28, RT-PCR)
- Rras2: (TS28, RT-PCR) PMID:22535521
- Actl7b: (TS28, knock-in reporter) PMID:24194600
- Mcoln1: (TS28, RT-PCR) PMID:25521295
- Fpgs: (TS28, RT-PCR)
- Dad1: (TS28, RT-PCR)
- Tas2r108: (TS28, RT-PCR) PMID:24367558
- Ada: (TS28, RT-PCR)
- Sem1: (TS28, RT-PCR)
- Ccna2: (TS28, RT-PCR)
- Ang: (TS28, knock-in reporter) PMID:24194600
- Ywhaz: (TS28, RT-PCR)
- St14: (TS28, knock-in reporter) PMID:24194600
- Ncoa7: (TS28, knock-in reporter) PMID:24194600
- Dvl3: (TS28, RT-PCR)
- Rspo1: (TS28, RT-PCR) PMID:18250097; (TS28, knock-in reporter) PMID:24194600
- Npsr1: (TS28, knock-in reporter) PMID:24194600
- Eno3 (enolase 3, beta muscle): (TS28, RT-PCR)
- Map2k6: (TS28, RT-PCR)
- Slc2a3 (solute carrier family 2 (facilitated glucose transporter), member 3): (TS28, RT-PCR)
- Ezh2: (TS28, RT-PCR)
- Dock11: (TS28, knock-in reporter) PMID:24194600
- Pon2: (TS28, RT-PCR)
- Cimap1d: (TS28, knock-in reporter) PMID:24194600
- Defa5: (TS24, RT-PCR) PMID:19394326; (TS23, RT-PCR) PMID:19394326; 1 more
- Septin5: (TS28, knock-in reporter) PMID:24194600
- Ubr2: (TS28, knock-in reporter) PMID:24194600
- Gpank1: (TS28, knock-in reporter) PMID:24194600
- Prelp: (TS28, knock-in reporter) PMID:24194600
- Hoxd9: (TS28, RT-PCR)
- Crabp1: (TS28, knock-in reporter) PMID:24194600
- Mea1: (TS28, RT-PCR)
- Flt1: (TS28, RT-PCR)
- Alox15: (TS28, knock-in reporter) PMID:24194600
- Defa4: (TS28, RT-PCR) PMID:21508962; (TS26, RNA in situ) PMID:19394326; 1 more
- Smarcd3: (TS28, RT-PCR) PMID:14701856
- Hspa5: (TS28, RT-PCR)
- Aard: (TS28, knock-in reporter) PMID:24194600
- Arg1: (TS28, RT-PCR)
- Ntan1: (TS28, RT-PCR)
- Recql4: (TS28, knock-in reporter) PMID:24194600
- 4933428G20Rik: (TS28, knock-in reporter) PMID:24194600
- Nr1h3: (TS28, knock-in reporter) PMID:24194600
- Cdh10: (TS28, knock-in reporter) PMID:24194600
- Ppp1r14b: (TS28, immunohistochemistry) PMID:15083373
- Rabl2: (TS28, knock-in reporter) PMID:24194600
- Ffar1: (TS28, knock-in reporter) PMID:24194600
- Bbox1: (TS28, knock-in reporter) PMID:24194600
- Gpr19 (G protein-coupled receptor 19): (TS28, RT-PCR)
- Ckb: (TS28, knock-in reporter) PMID:24194600
- Slc34a1 (solute carrier family 34 (sodium phosphate), member 1): (TS28, RT-PCR)
- Vav2: (TS28, RT-PCR)
- Calb1: (TS28, RT-PCR)
- Dram2: (TS28, knock-in reporter) PMID:24194600
- Zrsr2: (TS28, RT-PCR)
- Tent4a: (TS28, knock-in reporter) PMID:24194600
- Slc23a3: (TS28, RT-PCR)
- Slc10a2: (TS28, western) PMID:23747249
- Ptprs: (TS28, knock-in reporter) PMID:24194600
- Htr1d: (TS28, RT-PCR)
- Asic4 (acid-sensing ion channel family member 4): (TS28, knock-in reporter) PMID:24194600
- Parp11: (TS28, knock-in reporter) PMID:24194600
- Cdk9: (TS28, knock-in reporter) PMID:24194600
- Psmf1: (TS28, knock-in reporter) PMID:24194600
- F13a1 (coagulation factor XIII, A1 subunit): (TS28, knock-in reporter) PMID:24194600
- C3ar1: (TS28, knock-in reporter) PMID:24194600
- Plagl2: (TS27, RT-PCR) PMID:17983586
- Klhl8: (TS28, knock-in reporter) PMID:24194600
- Slc2a4: (TS28, RT-PCR)
- Retsat: (TS28, knock-in reporter) PMID:24194600
- Zzef1: (TS28, knock-in reporter) PMID:24194600
- Tbxa2r: (TS28, RT-PCR)
- Ei24: (TS28, RT-PCR)
- Edn1: (TS28, RT-PCR)
- Clgn: (TS28, RT-PCR)
- Asic5 (acid-sensing ion channel family member 5): (TS28, knock-in reporter) PMID:24194600
- Gjb4: (TS28, knock-in reporter) PMID:24194600
- Tlx2: (TS28, RNA in situ) PMID:9176491
- Nudt19: (TS28, knock-in reporter) PMID:24194600
- Tnf: (TS28, RT-PCR)
- Smim8: (TS28, knock-in reporter) PMID:24194600
- Fads1: (TS28, knock-in reporter) PMID:24194600
- Pygo2: (TS28, knock-in reporter) PMID:24194600
- Spata22: (TS28, knock-in reporter) PMID:24194600
- Itga6: (TS28, RT-PCR)
- Atp2b1: (TS28, knock-in reporter) PMID:24194600
- Sacm1l: (TS28, knock-in reporter) PMID:24194600
- Trp53bp1: (TS28, immunohistochemistry) PMID:26303202
- Atrn: (TS28, knock-in reporter) PMID:24194600
- Dnm1: (TS28, knock-in reporter) PMID:24194600
- Folr1: (TS28, knock-in reporter) PMID:24194600
- Sox8: (TS28, RT-PCR)
- Retnlb: (TS28, northern) PMID:11209052; (TS28, RT-PCR) PMID:34195684
- Cd47: (TS28, RT-PCR)
- Gpsm3: (TS28, knock-in reporter) PMID:24194600
- Prkaca: (TS28, RT-PCR)
- Calb2: (TS28, RT-PCR)
- Gpr65: (TS28, RT-PCR); (TS28, knock-in reporter) PMID:24194600
- Itga2: (TS28, RT-PCR)
- Mmp23: (TS28, knock-in reporter) PMID:24194600
- Gpr63: (TS28, knock-in reporter) PMID:24194600
- Mpzl1: (TS28, knock-in reporter) PMID:24194600
- Utrn: (TS28, RT-PCR)
- Slc39a7: (TS28, knock-in reporter) PMID:24194600
- Acvr1: (TS28, knock-in reporter) PMID:24194600
- Uts2: (TS28, knock-in reporter) PMID:24194600
- Cd44: (TS26, RT-PCR) PMID:19394326; (TS28, RT-PCR)
- Sst (somatostatin): (TS28, knock-in reporter) PMID:24194600; (TS26, RT-PCR) PMID:19394326
- Chuk (conserved helix-loop-helix ubiquitous kinase): (TS28, RT-PCR)
- Sstr1: (TS28, RT-PCR)
- Tmem97: (TS28, knock-in reporter) PMID:24194600
- Panx2 (pannexin 2): (TS28, knock-in reporter) PMID:24194600
- Apc (APC, WNT signaling pathway regulator): (TS28, RT-PCR)
- Arap1 (ArfGAP with RhoGAP domain, ankyrin repeat and PH domain 1): (TS28, knock-in reporter) PMID:24194600
- Serpinb5: (TS28, RT-PCR)
- Bad: (TS28, RT-PCR)
- Lpar1: (TS28, RT-PCR)
- Fnta: (TS28, RT-PCR); (TS28, knock-in reporter) PMID:24194600
- Cd83: (TS28, knock-in reporter) PMID:24194600
- Grid2: (TS28, RT-PCR)
- D1Pas1: (TS28, knock-in reporter) PMID:24194600
- Klf9: (TS28, knock-in reporter) PMID:24194600
- Tgfa: (TS28, RT-PCR)
- Htr5a: (TS28, RT-PCR)
- Lcn10: (TS28, knock-in reporter) PMID:24194600
- F8: (TS28, RT-PCR)
- Bmi1: (TS28, knock-in reporter) PMID:24194600
- Grin2b: (TS28, knock-in reporter) PMID:24194600; (TS28, RT-PCR)
- Rbmx: (TS28, knock-in reporter) PMID:24194600
- Epha6: (TS28, knock-in reporter) PMID:24194600
- Atf3: (TS28, RT-PCR)
- Adk: (TS28, RT-PCR)
- Stat5a: (TS28, RT-PCR)
- Slit1: (TS28, RT-PCR) PMID:23161783
- Nudt14: (TS28, knock-in reporter) PMID:24194600
- Acot4: (TS28, knock-in reporter) PMID:24194600
- Ccdc92: (TS28, knock-in reporter) PMID:24194600
- Fut2: (TS28, RT-PCR) PMID:34195684
- Sik1: (TS28, knock-in reporter) PMID:24194600
- Itgb4 (integrin beta 4): (TS28, RT-PCR)
- Axin2: (TS26, RNA in situ) PMID:19394326; (TS26, RT-PCR) PMID:19394326
- Irgm1: (TS28, RT-PCR)
- St8sia1: (TS28, RT-PCR)
- Ang6: (TS28, knock-in reporter) PMID:24194600
- Nf1: (TS28, RT-PCR)
- Tm4sf4: (TS28, knock-in reporter) PMID:24194600
- Dgcr2: (TS28, RT-PCR)
- Pdk1: (TS28, knock-in reporter) PMID:24194600
- Calhm1 (calcium homeostasis modulator 1): (TS28, knock-in reporter) PMID:24194600
- Ffar4: (TS27, RT-PCR) PMID:31361546; (TS26, RT-PCR) PMID:31361546; 3 more
- Micos13: (TS28, knock-in reporter) PMID:24194600
- Pum2: (TS28, knock-in reporter) PMID:24194600
- Cxcl1: (TS28, RT-PCR) PMID:34195684
- Gpt: (TS28, knock-in reporter) PMID:24194600
- Jun: (TS28, RT-PCR)
- Ros1: (TS28, RNase protection) PMID:1638975
- Saa3: (TS28, knock-in reporter) PMID:24194600
- Cyp7b1: (TS28, RT-PCR)
- Ccndbp1: (TS28, RT-PCR)
- Vip: (TS28, RT-PCR)
- Tomm6: (TS28, knock-in reporter) PMID:24194600
- Ch25h (cholesterol 25-hydroxylase): (TS28, knock-in reporter) PMID:24194600
- Fgd1 (FYVE, RhoGEF and PH domain containing 1): (TS28, RT-PCR)
- Cavin3: (TS28, knock-in reporter) PMID:24194600
- Apln: (TS28, knock-in reporter) PMID:24194600
- Sgpl1: (TS28, knock-in reporter) PMID:24194600
- Lrrc8a (leucine rich repeat containing 8A VRAC subunit A): (TS28, knock-in reporter) PMID:24194600
- Havcr2: (TS28, knock-in reporter) PMID:24194600
- Gpr84: (TS28, knock-in reporter) PMID:24194600
- Lrrcc1: (TS28, knock-in reporter) PMID:24194600
- Lef1: (TS28, knock-in reporter) PMID:24194600
- Cep97: (TS28, knock-in reporter) PMID:24194600
- Prkd1 (protein kinase D1): (TS28, RT-PCR)
- mt-Nd3: (TS28, RT-PCR)
- Cd247: (TS28, RT-PCR)
- Myh11 (myosin, heavy polypeptide 11, smooth muscle): (TS28, RT-PCR)
- Wnt1 (WNT family member 1): (TS28, RT-PCR)
- Wnt5b: (TS28, RT-PCR)
- Ptger2: (TS28, knock-in reporter) PMID:24194600; (TS28, RT-PCR)
- Pde1c (phosphodiesterase 1C): (TS28, RT-PCR)
- Bnip5: (TS28, knock-in reporter) PMID:24194600
- Sox6: (TS28, RT-PCR)
- Uchl1 (ubiquitin carboxy-terminal hydrolase L1): (TS28, immunohistochemistry) PMID:20460112; (TS28, immunohistochemistry) PMID:34324195
- Krit1 (KRIT1, ankyrin repeat containing): (TS28, knock-in reporter) PMID:24194600
- Krt5: (TS28, knock-in reporter) PMID:24194600
- Dapk1: (TS28, northern) PMID:11485996
- Tmtc4: (TS28, knock-in reporter) PMID:24194600
- Arhgap19: (TS28, knock-in reporter) PMID:24194600
- Lgi4: (TS28, knock-in reporter) PMID:24194600
- Pepd (peptidase D): (TS28, RT-PCR)
- Gkn1: (TS28, knock-in reporter) PMID:24194600
- Adcyap1r1: (TS28, knock-in reporter) PMID:24194600
- Mturn: (TS28, knock-in reporter) PMID:24194600
- Zswim5: (TS28, knock-in reporter) PMID:24194600
- Efna2: (TS28, knock-in reporter) PMID:24194600
- Endog: (TS28, knock-in reporter) PMID:24194600
- Erf: (TS28, knock-in reporter) PMID:24194600
- Casp2: (TS28, RT-PCR)
- Itgb1: (TS28, RT-PCR)
- F7: (TS28, RT-PCR)
- Kdr: (TS28, RT-PCR)
- Psen1: (TS28, RT-PCR); (TS28, knock-in reporter) PMID:24194600
- Adcy4: (TS28, RT-PCR)
- Iqub (IQ motif and ubiquitin domain containing): (TS28, knock-in reporter) PMID:24194600
- Fnbp1l: (TS28, knock-in reporter) PMID:24194600
- Barx2: (TS28, RNase protection) PMID:11278942; (TS28, northern) PMID:11278942
- Cdan1: (TS28, knock-in reporter) PMID:24194600
- Dnah5: (TS28, knock-in reporter) PMID:24194600
- Hoxa6: (TS23, RNA in situ) PMID:40701368; (TS28, RT-PCR)
- Adam2: (TS28, RT-PCR)
- Mat2a: (TS28, knock-in reporter) PMID:24194600
- Eif4ebp3: (TS28, knock-in reporter) PMID:24194600
- Cst9: (TS28, knock-in reporter) PMID:24194600
- Dio1: (TS28, RT-PCR)
- Slc45a3 (solute carrier family 45, member 3): (TS28, knock-in reporter) PMID:24194600
- Adamts15: (TS28, knock-in reporter) PMID:24194600
- Phf19: (TS28, knock-in reporter) PMID:24194600
- Irf9: (TS28, RT-PCR)
- Fpr1: (TS28, knock-in reporter) PMID:24194600
- Prune1: (TS28, knock-in reporter) PMID:24194600
- Drd4: (TS28, RT-PCR)
- Fscn1 (fascin actin-bundling protein 1): (TS28, knock-in reporter) PMID:24194600
- Bcar1: (TS28, RT-PCR)
- Igf2: (TS28, RT-PCR)
- Dcxr: (TS28, knock-in reporter) PMID:24194600
- Gnb1: (TS28, RT-PCR)
- Ptger3: (TS28, RT-PCR)
- Dusp13b: (TS28, knock-in reporter) PMID:24194600
- Btbd1: (TS28, knock-in reporter) PMID:24194600
- Tlr2: (TS28, knock-in reporter) PMID:24194600
- Pcsk1: (TS24, immunohistochemistry) PMID:23027401
- Cybb: (TS28, RT-PCR)
- Adam26a: (TS28, knock-in reporter) PMID:24194600
- Reg3b: (TS28, RNA in situ) PMID:21681751
- Sox14 (SRY (sex determining region Y)-box 14): (TS28, RT-PCR)
- Nmral1: (TS28, knock-in reporter) PMID:24194600
- Hoxb6: (TS28, RT-PCR)
- Sugt1 (SGT1, suppressor of G2 allele of SKP1 (S. cerevisiae)): (TS28, knock-in reporter) PMID:24194600
- H2-D1: (TS28, RT-PCR)
- Nr2c2: (TS28, RT-PCR)
- Usp17la: (TS28, RT-PCR)
- Oprl1 (opioid receptor-like 1): (TS28, RT-PCR)
- Lhb: (TS28, RT-PCR)
- Slc6a13: (TS28, RT-PCR)
- Tfec: (TS28, knock-in reporter) PMID:24194600
- Kcnj5: (TS28, RT-PCR)
- 1700037C18Rik: (TS28, knock-in reporter) PMID:24194600
- Nme2 (NME/NM23 nucleoside diphosphate kinase 2): (TS28, knock-in reporter) PMID:24194600
- Ccn3: (TS26, RT-PCR) PMID:19394326
- Htr2b: (TS28, RT-PCR)
- Phpt1 (phosphohistidine phosphatase 1): (TS28, knock-in reporter) PMID:24194600
- Blk: (TS28, knock-in reporter) PMID:24194600
- Alas2: (TS28, RT-PCR)
- Klf14: (TS28, knock-in reporter) PMID:24194600
- Smtnl1: (TS28, western) PMID:18310078
- Ccng1: (TS28, RT-PCR)
- Ubxn2a: (TS28, knock-in reporter) PMID:24194600
- Rassf8: (TS28, knock-in reporter) PMID:24194600
- Slc2a2: (TS28, knock-in reporter) PMID:24194600
- Synm: (TS28, knock-in reporter) PMID:24194600
- Wnt10b: (TS28, knock-in reporter) PMID:24194600
- Flot2: (TS28, RT-PCR)
- Crybb3: (TS28, knock-in reporter) PMID:24194600
- Hoxa13: (TS28, RT-PCR)
- Prlr: (TS28, RT-PCR)
- Arih2: (TS28, knock-in reporter) PMID:24194600
- Jund: (TS28, RT-PCR)
- Drd3: (TS28, RT-PCR)
- Gpr158: (TS28, knock-in reporter) PMID:24194600
- Ephb3: (TS26, RT-PCR) PMID:19394326
- Igfbp5 (insulin-like growth factor binding protein 5): (TS26, RT-PCR) PMID:19394326
- Nub1: (TS28, knock-in reporter) PMID:24194600
- Igflr1: (TS28, knock-in reporter) PMID:24194600
- Tgif2: (TS26, RT-PCR) PMID:15749073
- Sidt1: (TS28, knock-in reporter) PMID:24194600
- Slit2: (TS28, RT-PCR) PMID:23161783
- Nr2e3: (TS25, RT-PCR) PMID:16971476
- Emx1: (TS28, knock-in reporter) PMID:24194600
- Gucy2c: (TS28, northern) PMID:8780725; (TS28, RNA in situ) PMID:8780725
- Ptgir: (TS28, RT-PCR)
- Grm8: (TS28, RT-PCR)
- Acsl5: (TS28, knock-in reporter) PMID:24194600
- Notch1 (notch 1): (TS28, RT-PCR)
- Tyms: (TS28, knock-in reporter) PMID:24194600
- Retreg3: (TS28, northern) PMID:19838196
- Psap: (TS28, RT-PCR)
- Tas2r138: (TS28, RT-PCR) PMID:24367558
- Tff3: (TS28, RT-PCR)
- Rnf121: (TS28, knock-in reporter) PMID:24194600
- Cacng2: (TS28, knock-in reporter) PMID:24194600
- Sqle: (TS28, RT-PCR)
- Pmch: (TS28, knock-in reporter) PMID:24194600
- Slc9b2: (TS28, knock-in reporter) PMID:24194600
- Gga1: (TS28, knock-in reporter) PMID:24194600
- Hoxc10: (TS28, RT-PCR)
- Gpld1: (TS28, knock-in reporter) PMID:24194600
- Pon3: (TS28, RT-PCR)
- Ms4a3: (TS28, knock-in reporter) PMID:24194600
- Hddc3: (TS28, knock-in reporter) PMID:24194600
- Mir326: (TS26, RT-PCR) PMID:39911307; (TS28, RT-PCR) PMID:39911307; 1 more
- P3h1: (TS28, knock-in reporter) PMID:24194600
- Pcdh18: (TS28, knock-in reporter) PMID:24194600
- Fjx1: (TS28, knock-in reporter) PMID:24194600
- Stat3: (TS28, RT-PCR)
- Coro1a: (TS28, knock-in reporter) PMID:24194600
- Sting1: (TS28, knock-in reporter) PMID:24194600
- Trpc6: (TS28, knock-in reporter) PMID:24194600
- Cep83: (TS28, knock-in reporter) PMID:24194600
- Src: (TS28, RT-PCR)
- Fzd4: (TS28, knock-in reporter) PMID:24194600
- Krt2: (TS28, knock-in reporter) PMID:24194600
- Ache: (TS28, RT-PCR)
- Hoxb5: (TS28, RT-PCR)
- Prr15l: (TS28, knock-in reporter) PMID:24194600
- Ppox: (TS28, RT-PCR)
- Atp6v0d1: (TS28, RT-PCR)
- Cdk5: (TS28, RT-PCR)
- Ikzf5: (TS28, knock-in reporter) PMID:24194600
- Ranbp2: (TS28, knock-in reporter) PMID:24194600
- Mir369: (TS27, RT-PCR) PMID:39911307; (TS28, RT-PCR) PMID:39911307; 1 more
- Gas6: (TS28, knock-in reporter) PMID:24194600
- Usp10: (TS28, RT-PCR)
- Gdf2: (TS28, knock-in reporter) PMID:24194600
- Glrp1: (TS28, RT-PCR)
- Wnt3: (TS28, RT-PCR)
- Ap4e1: (TS28, knock-in reporter) PMID:24194600
- Neurog3: (TS25, RT-PCR) PMID:12702762
- Map3k1: (TS28, RT-PCR)
- Tgm3: (TS28, knock-in reporter) PMID:24194600
- Lst1: (TS28, knock-in reporter) PMID:24194600
- Mlh3: (TS28, knock-in reporter) PMID:24194600
- Asah2: (TS28, immunohistochemistry) PMID:14557071; (TS28, western) PMID:14557071
- Tmem184b: (TS28, knock-in reporter) PMID:24194600
- Eef1a1: (TS28, RT-PCR)
- Eno2: (TS28, RT-PCR)
- Mtnr1b: (TS28, knock-in reporter) PMID:24194600
- Igfbp7: (TS28, RT-PCR)
- Mcm7: (TS28, RT-PCR)
- Tmem119: (TS28, knock-in reporter) PMID:24194600
- Notch4: (TS28, RT-PCR)
- Ifng (interferon gamma): (TS28, knock-in reporter) PMID:24194600
- S100a6: (TS28, knock-in reporter) PMID:24194600
- Gip: (TS24, immunohistochemistry) PMID:23027401
- Creb3l3: (TS28, RT-PCR) PMID:18704925
- Jup: (TS28, RT-PCR)
- Brca2: (TS28, RT-PCR)
- P4hb: (TS28, knock-in reporter) PMID:24194600
- Itm2a: (TS26, RT-PCR) PMID:19394326
- Rbp4: (TS28, knock-in reporter) PMID:24194600
- Cd53: (TS28, RT-PCR)
- Hoxa5: (TS28, RT-PCR)
- Kcnab2: (TS28, RT-PCR)
- Ccnb1: (TS28, RT-PCR)
- Fzd5: (TS28, knock-in reporter) PMID:24194600
- Mapk3: (TS28, RT-PCR)
- Shisa4 (shisa family member 4): (TS28, knock-in reporter) PMID:24194600
- Prkcz: (TS28, RT-PCR)
- Elavl4: (TS23, immunohistochemistry) PMID:40701368; (TS23, RNA in situ) PMID:40701368
- Adig: (TS28, knock-in reporter) PMID:24194600
- A830005F24Rik: (TS28, knock-in reporter) PMID:24194600
- Pkib: (TS28, RT-PCR)
- Gad1: (TS28, RT-PCR)
- Lgals3bp (lectin, galactoside-binding, soluble, 3 binding protein): (TS28, RT-PCR)
- Terb1: (TS28, knock-in reporter) PMID:24194600
- Apcdd1: (TS28, RNA in situ) PMID:15465500
- Il22ra1: (TS28, RT-PCR) PMID:34195684; (TS23, RT-PCR) PMID:34195684; 2 more
- Cep250: (TS28, RT-PCR)
- Stra6l (STRA6-like): (TS28, knock-in reporter) PMID:24194600
- Klk4: (TS28, knock-in reporter) PMID:24194600
- Loxl4: (TS28, knock-in reporter) PMID:24194600
- Ccdc88c: (TS28, knock-in reporter) PMID:24194600
- Frk: (TS28, RT-PCR)
- B4gat1: (TS28, knock-in reporter) PMID:24194600
- Ndufc2 (NADH:ubiquinone oxidoreductase subunit C2): (TS28, knock-in reporter) PMID:24194600
- Fndc3b: (TS28, knock-in reporter) PMID:24194600
- H3f3b: (TS28, knock-in reporter) PMID:24194600
- Laptm5: (TS28, RT-PCR)
- Popdc1: (TS28, knock-in reporter) PMID:24194600
- Grk5: (TS28, knock-in reporter) PMID:24194600
- Pigm: (TS28, knock-in reporter) PMID:24194600
- Htra2: (TS28, knock-in reporter) PMID:24194600
- Matcap2: (TS28, knock-in reporter) PMID:24194600
- Prpf18: (TS28, knock-in reporter) PMID:24194600
- Scg2: (TS28, RT-PCR)
- Atp12a: (TS28, knock-in reporter) PMID:24194600
- Ddx3x: (TS28, RT-PCR)
- Cracr2a: (TS28, knock-in reporter) PMID:24194600
- Phc3: (TS28, knock-in reporter) PMID:24194600
- Plin4: (TS28, knock-in reporter) PMID:24194600
- Rtn4r: (TS28, knock-in reporter) PMID:24194600
- Vti1a: (TS28, knock-in reporter) PMID:24194600
- Pon1: (TS28, RT-PCR)
- Slc2a1: (TS28, RT-PCR)
- Zfx: (TS28, northern) PMID:1691708
- Patz1: (TS28, knock-in reporter) PMID:24194600
- Nhsl1: (TS28, knock-in reporter) PMID:24194600
- Plcb2: (TS28, knock-in reporter) PMID:24194600
- Clrn1: (TS28, knock-in reporter) PMID:24194600
- Mir122 (microRNA 122): (TS26, RT-PCR) PMID:39911307; (TS28, RT-PCR) PMID:39911307; 1 more
- Ippk: (TS28, knock-in reporter) PMID:24194600
- Ryk (receptor-like tyrosine kinase): (TS28, RT-PCR)
- Arl5c: (TS28, knock-in reporter) PMID:24194600
- Cops7a: (TS28, knock-in reporter) PMID:24194600
- Hgf: (TS28, RT-PCR)
- Onecut1: (TS25, RT-PCR) PMID:12702762
- Bcs1l: (TS28, knock-in reporter) PMID:24194600
- Atg9b (autophagy related 9B): (TS28, knock-in reporter) PMID:24194600
- Dspp: (TS28, knock-in reporter) PMID:24194600
- Tmem114 (transmembrane protein 114): (TS28, knock-in reporter) PMID:24194600
- Dgat2l6: (TS28, knock-in reporter) PMID:24194600
- Ppm1g: (TS28, RT-PCR)
- Hacl1 (2-hydroxyacyl-CoA lyase 1): (TS28, knock-in reporter) PMID:24194600

Structure: ileum
Identifier: EMAPA:32764
Parent terms: part of midgut; part of small intestine
Child terms with annotated genes: ileum epithelium (20); ileum mucosa (20); crypt of Lieberkuhn of ileum (5); ileum villus (6)
